# immunodeficiency 131

Organism: Homo sapiens
Source: Alliance of Genome Resources disease annotations
Evidence codes: IAGP association of genotype and phenotype

A primary immunodeficiency disease that is characterized by low IgM, IgG, and IgA serum levels, low plasma cell counts, abnormal T-cell subsets, and early graying of hair that has material basis in heterozygous or homozygous mutation in the IRF4 gene on chromosome 6p25.

Associated genes (1):
- IRF4 (interferon regulatory factor 4): implicated, IAGP

Identifier: DOID:0061125
Synonyms: IMD131
Parent terms: is a autosomal dominant disease; is a primary immunodeficiency disease; is a lung disease
